Organism: Candida dubliniensis CD36
Source: Gene Ontology annotations
Aspect: cellular component
Evidence codes: IEA electronic annotation

Genes annotated directly (1):
- CD36_86790 (uncharacterized protein): part of, IEA

GO term: SLIK (SAGA-like) complex
A SAGA-type histone acetyltransferase complex that contains a smaller form of Spt7 (lacking the SPT8 binding region) than the fungal SAGA complex, and consequently lacks Spt8. The complex is involved in the yeast retrograde response pathway, which is important for gene expression changes during mitochondrial dysfunction.
Identifier: GO:0046695
Synonyms: SAGA (alt) complex; SALSA complex; SLIK/SALSA complex
Parent terms: is a SAGA-type complex
